# ALLERGIC DISEASE (ASTHMA, HAY FEVER OR ECZEMA)

Organism: Homo sapiens
Source: Enrichr library GWAS Catalog 2025
Set type: genes mapped to variants associated with a trait
Resource: https://www.ebi.ac.uk/gwas

Genes (254):
ABCB5, ABO, ACTR1A, ADAD1, AIF1, ALOX15, ANAPC1, AP5B1, APOBR, AQP2, ARFRP1, ARHGAP15, ARHGAP27, ARID1B, ATG5, ATXN2, ATXN2L, BACH2, BATF, BCL2L11, BCL6, BLTP1, BRD10, BTG4, CADM3,
CAMK4, CAPSL, CASZ1, CCL20, CCR7, CD247, CDK2, CDK2AP1, CEBPA, CEP19, CHP1, CLEC16A, CRCT1, CRNN, CXCR5, D2HGDH, DAB2, DAW1, DCAF1, DDX6, DEXI, DIAPH1, DIPK1A, DYNAP, EMSY,
ERBB3, ETS1, EVI5, EXD1, FAM114A1, FAM76B, FASLG, FBXO45, FCER1G, FLG, FLG2, FOSL2, FOXA1, FOXO1, GAL3ST2, GATA3, GFI1, GLB1, GLDC, GSAP, GSDMB, HACD1, HDAC7, HLA-B, HLA-DPA1,
HLA-DQA1, HLA-DQB1, HOATZ, HRNR, IKZF1, IKZF4, IL13, IL18R1, IL18RAP, IL1B, IL1R1, IL2, IL21, IL27, IL2RA, IL33, IL33R, IL36R, IL6R, IL7R, INO80, INPP5D, IPCEF1, IQGAP1, ITGB8,
ITPKA, ITPKB, ITPR3, JAK2, JAZF1, JDP2, KLF12, KLF3, KLF5, KPLCE, KRT222, KRT24, KYNU, LAT, LAYN, LCE2A, LCE2B, LCE2C, LCE2D, LCE3A, LCE3B, LCE3C, LCE3D, LCE3E, LCE4A,
LCE5A, LIME1, LITAF, LMAN2, LPP, LRRC32, LRRC43, LRRC8A, MANBA, MAP3K14, MICA, MRPS21, MSX1, MTRFR, MYC, MYO1A, NAB2, NCF4, NCR3, NDFIP1, NDUFAF1, NDUFS2, NEMP1, NFATC2, NSMCE1,
NUP43, NUSAP1, OIP5, OTULINL, OVOL1, PA2G4, PHF19, PIBF1, PLCL1, PPP2R1B, PRR5L, PRXL2B, PSMA6, PSMD3, PTGER4, PTPRK, PVALB, RAB27B, RAB5B, RAD50, RAD51B, RANBP6, RASA2, RBM15B, RBM17,
RCOR1, RDH16, RERE, RGS14, RMI2, RNASET2, RORA, RORC, RPL41, RPL5, RPS26, RPTN, RTEL1, RTF1, RUNX1, RUNX3, RYBP, S100A11, SESN3, SFPQ, SIK1, SIK2, SLC15A2, SLC25A46, SLC2A4RG,
SLC39A8, SLC7A10, SLC9A2, SLC9A4, SMAD3, SMARCE1, SMTNL2, SPEF2, SPMIP7, SPNS1, SPOUT1, SPPL3, STAT5B, STAT6, STMN3, STX18, SULT1A1, SUOX, TAC3, TCHH, TCHHL1, TICAM2, TLR1, TLR10, TLR6,
TMEM232, TMEM236, TNFAIP3, TNFAIP8, TNFRSF11A, TNFRSF14, TNFRSF6B, TNFSF18, TNFSF4, TOB2, TPD52L3, TRAF1, TRAF3, TRMT10C, TSLP, TTC6, UGT3A1, UHRF2, WDR36, WNT11, ZBTB10, ZBTB39, ZBTB46, ZC3H10, ZGPAT,
ZMYM4, ZNF217, ZNF365, ZNF652
